Disease: Becker disease
Species: Drosophila melanogaster
Database: Alliance of Genome Resources disease annotations
Description: A myotonia congenita that is characterized by muscle stiffness and an inability of the muscle to relax after voluntary contraction and that has material basis in homozygous or compound heterozygous mutation in the gene encoding skeletal muscle chloride channel-1 (CLCN1) on chromosome 7q34.
Identifier: DOID:0081335
Synonyms: CONGENITAL MYOTONIA, AUTOSOMAL RECESSIVE FORM; Myotonia Congenita, Autosomal Recessive
Parent terms: is a autosomal recessive disease; is a myotonia congenita
Evidence codes: IEA electronic annotation

Associated genes (1):
- ClC-a (Chloride channel-a): implicated via orthology, IEA based on CLCN1 (Hsa)
